# CHMFL-KIT-033

Organism: Homo sapiens
Source: Probes & Drugs

Targets (4):
- CSF1R (colony stimulating factor 1 receptor): biochemical pActivity 7.85
- KIT (KIT proto-oncogene, receptor tyrosine kinase): cellular pActivity 6.28
- PDGFRA (platelet derived growth factor receptor alpha): biochemical pActivity 5.11
- PDGFRB (platelet derived growth factor receptor beta): biochemical pActivity 5.68
